Organism: Drosophila melanogaster
Source: Alliance of Genome Resources disease annotations
Evidence codes: IEA electronic annotation

Associated genes (1):
- dia (diaphanous): implicated via orthology, IEA based on DIAPH1 (Hsa)

Disease: autosomal dominant nonsyndromic deafness 1
An autosomal dominant nonsyndromic deafness that is characterized by low frequency progressive hearing loss and has material basis in mutation in the DIAPH1 gene on chromosome 5q31.
Identifier: DOID:0110541
Synonyms: autosomal dominant deafness 1; autosomal dominant deafness 1, with or without thrombocytopenia; AUTOSOMAL DOMINANT NONSYNDROMIC HEARING LOSS 1; DFNA1; hereditary low frequency hearing loss 1; Konigsmark syndrome
Parent terms: is a autosomal dominant nonsyndromic deafness
